# SULFISOXAZOLE

Organism: Homo sapiens
Source: Probes & Drugs

Targets (8):
- ADRA1A (adrenoceptor alpha 1A): cellular pActivity 4.66
- CYP2C19 (cytochrome P450 family 2 subfamily C member 19): biochemical pActivity 8.2
- EDNRA (endothelin receptor type A): biochemical pActivity 6.16; cellular pActivity 5.47
- EDNRB (endothelin receptor type B): cellular pActivity 4.62
- FOLP: inhibitor; drug target
- KMT2A (lysine methyltransferase 2A): biochemical pActivity 4.78
- MEN1 (menin 1): biochemical pActivity 4.78
- TSHR (thyroid stimulating hormone receptor): biochemical pActivity 6.1
